Organism: Mus musculus
Source: Mouse Genome Informatics, Mammalian Phenotype annotations of single-gene genotypes
Further genes annotated only to more specific terms: 431

Genes whose perturbation gives this phenotype (157):
- Adamts1: Adamts1<em1(IMPC)Mbp>/Adamts1<em1(IMPC)Mbp>
- Aebp1 (AE binding protein 1): Aebp1<tm1.1(KOMP)Wtsi>/Aebp1<tm1.1(KOMP)Wtsi>
- Ambra1: Ambra1<em1(IMPC)Bay>/Ambra1<em1(IMPC)Bay>
- ap: ap/ap
- Asphd1 (aspartate beta-hydroxylase domain containing 1): Asphd1<em1(IMPC)Ccpcz>/Asphd1<em1(IMPC)Ccpcz>
- Axd: Axd/Axd<+> PMID:2218945
- Axin1: Axin1<Fu>/Axin1<Fu> PMID:11170344
- Axin2: Axin2<canp>/Axin2<canp> PMID:21555575
- b2b3077.2Clo: b2b3077.2Clo/b2b3077.2Clo
- b2b3077Clo: b2b3077Clo/b2b3077Clo
- Barx2: Barx2<tm1b(EUCOMM)Hmgu>/Barx2<tm1b(EUCOMM)Hmgu>
- Bicra: Bicra<em1(IMPC)J>/Bicra<em1(IMPC)J>
- Blmh: Blmh<tm1Geh>/Blmh<tm1Geh> PMID:10200322
- Bmpr1a: Bmpr1a<tm1Bhr>/Bmpr1a<+> PMID:20730911
- Cant1: Cant1<tm1b(EUCOMM)Hmgu>/Cant1<tm1b(EUCOMM)Hmgu>
- Capza1: Capza1<em1(IMPC)Tcp>/Capza1<em1(IMPC)Tcp>
- Cbs: Cbs<tm1Unc>/Cbs<tm1Unc> PMID:7878023
- Cdcp3: Cdcp3<em1(IMPC)Mbp>/Cdcp3<em1(IMPC)Mbp>
- Celsr1: Celsr1<em1(IMPC)Mbp>/Celsr1<em1(IMPC)Mbp>
- Cgn: Cgn<tm1b(KOMP)Wtsi>/Cgn<tm1b(KOMP)Wtsi>
- Chuk: Chuk<tm1Mka>/Chuk<tm1Mka> PMID:10195896; Chuk<tm1.1Mpa>/Chuk<tm1.1Mpa> PMID:17351639
- Col11a1: Col11a1<em1(IMPC)Bay>/Col11a1<em1(IMPC)Bay>
- Col2a1: Col2a1<tm1.1Ksec>/Col2a1<tm1.1Ksec> PMID:20730911
- Col4a2 (collagen, type IV, alpha 2): Col4a2<em1(IMPC)Wtsi>/Col4a2<em1(IMPC)Wtsi>
- Cpap: Cpap<tm1a(EUCOMM)Wtsi>/Cpap<tm1a(EUCOMM)Wtsi>
- Csgalnact1: Csgalnact1<tm1.1Migar>/Csgalnact1<tm1.1Migar> PMID:30459452
- cy: cy/cy PMID:536693
- Cyl: Cyl/Cyl<+>
- Cyp51: Cyp51<tm1.1Bfro>/Cyp51<tm1.1Bfro> PMID:21705796
- Dbf: Dbf/Dbf<+> PMID:9758139
- Dis3l2: Dis3l2<em1(IMPC)Bay>/Dis3l2<em1(IMPC)Bay>
- Dll3: Dll3<pu-2J>/Dll3<pu-2J>
- dm: dm/dm
- Dnase1l2: Dnase1l2<tm1(KOMP)Wtsi>/Dnase1l2<tm1(KOMP)Wtsi>; Dnase1l2<tm1.1(KOMP)Wtsi>/Dnase1l2<tm1.1(KOMP)Wtsi>
- Dpf2: Dpf2<tm1b(EUCOMM)Hmgu>/Dpf2<tm1b(EUCOMM)Hmgu>
- Dsht: Dsht/Dsht<+>
- dup: dup/dup
- Eda: Eda<Ta-9J>/Y; Eda<Ta-9J>/Eda<Ta-9J>; Eda<Ta-10J>/Y; 4 more
- Edaradd: Edaradd<cr-3J>/Edaradd<cr-3J>
- Entpd6: Entpd6<tm1a(KOMP)Wtsi>/Entpd6<tm1a(KOMP)Wtsi>
- Epha2: Epha2<Gt(ROSABetageo)CN3Yiw>/Epha2<Gt(ROSABetageo)CN3Yiw> PMID:11287184
- Fbn2: Fbn2<em1(IMPC)Rbrc>/Fbn2<em1(IMPC)Rbrc>
- Fbrsl1: Fbrsl1<em1(IMPC)Tcp>/Fbrsl1<em1(IMPC)Tcp>
- Fbxo22: Fbxo22<tm1b(EUCOMM)Wtsi>/Fbxo22<tm1b(EUCOMM)Wtsi>
- Fgf3: Fgf3<tm1Sng>/Fgf3<tm1Sng> PMID:14623822; Fgf3<tm4b(EUCOMM)Hmgu>/Fgf3<tm4b(EUCOMM)Hmgu>
- Fgfr1: Fgfr1<tm4Jrt>/Fgfr1<tm4Jrt> PMID:9694798; Fgfr1<tm5Jrt>/Fgfr1<tm5Jrt> PMID:9694798
- Fgfr1op2: Fgfr1op2<em1(IMPC)Mbp>/Fgfr1op2<em1(IMPC)Mbp>
- Fgfr3: Fgfr3<tm1Led>/Fgfr3<tm1Led> PMID:8601314; Fgfr3<tm2Schl>/Fgfr3<tm2Schl> PMID:17360456; Fgfr3<m1J>/Fgfr3<m1J>
- Fgr: Fgr<Mhdaali18>/Fgr<Mhdaali18> PMID:16964445
- Fuz (fuzzy planar cell polarity protein): Fuz<em1(IMPC)Mbp>/Fuz<em1(IMPC)Mbp>
- Gdf11: Gdf11<tm2b(EUCOMM)Hmgu>/Gdf11<tm2b(EUCOMM)Hmgu>; Gdf11<tm1Sjl>/Gdf11<tm1Sjl> PMID:30661984
- Glg1 (golgi apparatus protein 1): Glg1<Gt(KST005)Byg>/Glg1<Gt(KST005)Byg> PMID:20023171
- Gramd1b: Gramd1b<em1(IMPC)J>/Gramd1b<em1(IMPC)J>
- Gt(ROSA)26Sor: Gt(ROSA)26Sor<tm3(tetO-EGFP,-RNAi:T)Bgh>/Gt(ROSA)26Sor PMID:22995555
- H13: H13<tm1b(KOMP)Wtsi>/H13<tm1b(KOMP)Wtsi>
- H2al2a: H2al2a<em1(IMPC)Wtsi>/H2al2a<em1(IMPC)Wtsi>
- Hbs1l (Hbs1-like (S. cerevisiae)): Hbs1l<tm1a(KOMP)Wtsi>/Hbs1l<tm1a(KOMP)Wtsi>
- Hi: Hi/Hi<+>; Hi/Hi
- Hotair: Hotair<tm1Vlcg>/Hotair<tm1Vlcg> PMID:25909911
- Hoxb13: Hoxb13<tm2Mrc>/Hoxb13<tm2Mrc> PMID:12679105; Hoxb13<tm1Mrc>/Hoxb13<tm1Mrc> PMID:12679105; Hoxb13<tm3Mrc>/Hoxb13<tm3Mrc> PMID:12679105; 1 more
- Ino80c: Ino80c<em1(IMPC)J>/Ino80c<em1(IMPC)J>
- Irs1: Irs1<Sml>/Irs1<Sml> PMID:20032200
- Isyna1: Isyna1<em1(IMPC)Bay>/Isyna1<em1(IMPC)Bay>
- Jag2 (jagged 2): Jag2<sm>/Jag2<sm>
- Jak1: Jak1<M1Mhda>/Jak1<+> PMID:23791841
- Kat6a: Kat6a<tm1Iki>/Kat6a<tm1Iki> PMID:16702405
- Kdf1 (keratinocyte differentiation factor 1): Kdf1<shd>/Kdf1<shd> PMID:24075906
- Kdm7a: Kdm7a<tm1a(EUCOMM)Wtsi>/Kdm7a<tm1a(EUCOMM)Wtsi> PMID:24721909
- Krt10: Krt10<tm1Tmm>/Krt10<+> PMID:8603923
- Krt36: Krt36<tm1Hpt>/Krt36<tm1Hpt>
- Krt5: Krt5<tm1Tmm>/Krt5<tm1Tmm> PMID:11408584
- Krt76: Krt76<tm1a(KOMP)Wtsi>/Krt76<tm1a(KOMP)Wtsi> PMID:24721909
- l11Jus48: l11Jus48/l11Jus48<+> PMID:12955145
- Lasp1: Lasp1<Tg(Col1a1-lacZ)1Ngma>/Lasp1<Tg(Col1a1-lacZ)1Ngma> PMID:19378260
- Lbr: Lbr<em1(IMPC)Tcp>/Lbr<em1(IMPC)Tcp>
- Lmna (lamin A): Lmna<Dhe>/Lmna<Dhe> PMID:20376364
- Lrig1: Lrig1<tm1a(EUCOMM)Wtsi>/Lrig1<tm1a(EUCOMM)Wtsi>
- Lrp4: Lrp4<mdig-2J>/Lrp4<mdig-2J>
- Lum: Lum<tm1.1(KOMP)Vlcg>/Lum<tm1.1(KOMP)Vlcg>
- Mdga2: Mdga2<Adp>/Mdga2<+> PMID:7894157
- Meox1: Meox1<squig>/Meox1<squig>
- Mfsd12: Mfsd12<gr>/Mfsd12<gr>
- Mis18bp1 (MIS18 binding protein 1): Mis18bp1<tm1a(EUCOMM)Wtsi>/Mis18bp1<+>
- Mmp11: Mmp11<tm1b(EUCOMM)Hmgu>/Mmp11<tm1b(EUCOMM)Hmgu>
- Mut1397: Mut1397/Mut1397<+>
- Mv: Mv/Mv<+> PMID:1180391; Mv/Mv PMID:1180391
- Myo10: Myo10<tm2(KOMP)Wtsi>/Myo10<tm2(KOMP)Wtsi>
- Mysm1: Mysm1<tm1a(KOMP)Wtsi>/Mysm1<tm1a(KOMP)Wtsi>; Mysm1<tm1a(KOMP)Wtsi>/Mysm1<tm1a(KOMP)Wtsi> PMID:24721909
- Ncoa2: Ncoa2<em1(IMPC)Mbp>/Ncoa2<em1(IMPC)Mbp>
- Ndel1: Ndel1<tm1b(KOMP)Wtsi>/Ndel1<tm1b(KOMP)Wtsi>
- Ndfip1: Ndfip1<Gt(RRD002)Byg>/Ndfip1<Gt(RRD002)Byg> PMID:17137798
- Nemf (nuclear export mediator factor): Nemf<tm1b(EUCOMM)Hmgu>/Nemf<tm1b(EUCOMM)Hmgu>
- Noto: Noto<tm1(cre/ERT2)Hssk>/Noto<tm1(cre/ERT2)Hssk> PMID:19720144
- Npr2: Npr2<em1(IMPC)H>/Npr2<+>; Npr2<em1(IMPC)H>/Npr2<em1(IMPC)H>
- Nsdhl: Nsdhl<Bpa-1H>/Nsdhl<+> PMID:6682087
- ocd: ocd/ocd PMID:2013688
- Papss2: Papss2<bm>/Papss2<bm> PMID:5713631
- Pax1: Pax1<un-ex>/Pax1<un-ex>; Pax1<un-ex>/Pax1<un-ex> PMID:19378260; Pax1<un>/Pax1<un> PMID:24538930; 1 more
- Pax3: Pax3<Sp>/Pax3<Sp>
- Pcgf3 (polycomb group ring finger 3): Pcgf3<em1(IMPC)Bay>/Pcgf3<em1(IMPC)Bay>
- Pcsk5: Pcsk5<tm1b(KOMP)Mbp>/Pcsk5<tm1b(KOMP)Mbp>
- Pex3: Pex3<tm1a(EUCOMM)Wtsi>/Pex3<tm1a(EUCOMM)Wtsi>
- pf: pf/pf
- Pfdn1: Pfdn1<em1(IMPC)J>/Pfdn1<em1(IMPC)J>
- Pfdn5 (prefoldin 5): Pfdn5<tm1b(EUCOMM)Wtsi>/Pfdn5<tm1b(EUCOMM)Wtsi>
- Pfn4: Pfn4<tm1b(KOMP)Wtsi>/Pfn4<tm1b(KOMP)Wtsi>
- Pgap3: Pgap3<tm1.1Ymra>/Pgap3<tm1.1Ymra> PMID:22227195
- pr: pr/pr
- Pramel17: Pramel17<tm1b(KOMP)Wtsi>/Pramel17<tm1b(KOMP)Wtsi>
- Psen1: Psen1<tm1.1(KOMP)Vlcg>/Psen1<tm1.1(KOMP)Vlcg>
- Pstpip2: Pstpip2<em1(IMPC)Tcp>/Pstpip2<em1(IMPC)Tcp>
- ptd: ptd/Y PMID:2230077; ptd/ptd PMID:2230077
- Rbm45: Rbm45<em1(IMPC)J>/Rbm45<em1(IMPC)J>
- Rexo1 (REX1, RNA exonuclease 1): Rexo1<em1(IMPC)J>/Rexo1<em1(IMPC)J>
- rg: rg/rg
- Rgsc431: Rgsc431/Rgsc431<+>
- Ripk4: Ripk4<tm1Pmh>/Ripk4<tm1Pmh> PMID:12194825
- Ror2: Ror2<tm1Gdy>/Ror2<tm1Gdy> PMID:10700181; Ror2<em1(IMPC)Mbp>/Ror2<em1(IMPC)Mbp>
- Rpl38: Rpl38<Tss>/Rpl38<+> PMID:10889952
- Rplp1 (ribosomal protein lateral stalk subunit P1): Rplp1<tm1.1Melt>/Rplp1<tm1.2Melt> PMID:24959908
- sc (screwtail): sc/sc
- Scart2: Scart2<tm1b(KOMP)Wtsi>/Scart2<tm1b(KOMP)Wtsi>
- scb: scb/scb
- Scx: Scx<tm1.1Stzr>/Scx<tm1.1Stzr> PMID:17567668
- Sec24b: Sec24b<em1(IMPC)Tcp>/Sec24b<em1(IMPC)Tcp>
- Sfn: Sfn<Er>/Sfn<Er> PMID:6746880
- sho: sho/sho PMID:13893329
- Shroom3: Shroom3<em1(IMPC)Bay>/Shroom3<em1(IMPC)Bay>
- Sik3: Sik3<tm1a(EUCOMM)Hmgu>/Sik3<tm1a(EUCOMM)Hmgu>
- Slc25a1: Slc25a1<em1(IMPC)Kmpc>/Slc25a1<em1(IMPC)Kmpc>
- Slc26a2: Slc26a2<em1(IMPC)Bay>/Slc26a2<em1(IMPC)Bay>
- Slc35a3: Slc35a3<em1(IMPC)Bay>/Slc35a3<em1(IMPC)Bay>
- Slc35d1: Slc35d1<tm2b(EUCOMM)Hmgu>/Slc35d1<tm2b(EUCOMM)Hmgu>
- Slmap: Slmap<em1(IMPC)J>/Slmap<em1(IMPC)J>
- smc: smc/smc
- Smurf2: Smurf2<tm1Yez>/Smurf2<tm1Yez> PMID:22045334
- Snx3: Snx3<tm1.1(KOMP)Vlcg>/Snx3<tm1.1(KOMP)Vlcg>
- Sox9: Sox9<tm1Crm>/Sox9<+> PMID:11371614
- Sp8: Sp8<tm1Smb>/Sp8<tm1Smb> PMID:23358455
- srn (siren): srn/srn PMID:5418338
- Svep1: Svep1<tm1b(EUCOMM)Hmgu>/Svep1<tm1b(EUCOMM)Hmgu>; Svep1<tm1b(EUCOMM)Hmgu>/Svep1<tm1b(EUCOMM)Hmgu> PMID:27892606
- T: T<39H>/T<+> PMID:10932191; T<c>/T<+> PMID:5906493; T<c-2H>/T<+>; 1 more
- t: t<AE5>/t<AE5> PMID:1003081
- Tfec: Tfec<tm1b(KOMP)Wtsi>/Tfec<tm1b(KOMP)Wtsi>
- Thbs2: Thbs2<tm1Bst>/Thbs2<tm1Bst> PMID:9442117
- tk (tail-kinks): tk/tk
- tkb: tkb/tkb
- Tl5: Tl5/Tl5<+>
- Tmem132a: Tmem132a<tm1b(KOMP)Wtsi>/Tmem132a<tm1b(KOMP)Wtsi>
- Trip13: Trip13<tm1.1(KOMP)Vlcg>/Trip13<tm1.1(KOMP)Vlcg>
- Twsg1: Twsg1<tm1Emdr>/Twsg1<tm1Emdr> PMID:14681194; Twsg1<tm1Ecan>/Twsg1<tm1Ecan> PMID:16934545
- Vangl2: Vangl2<Lp-2J>/Vangl2<+>; Vangl2<em1(IMPC)Mbp>/Vangl2<em1(IMPC)Mbp>
- vtd: vtd/vtd
- Wnt3a (WNT family member 3A): Wnt3a<vt>/Wnt3a<vt>
- Wnt5a (WNT family member 5A): Wnt5a<b2b3077.1Clo>/Wnt5a<b2b3077.1Clo>
- Zdhhc20: Zdhhc20<em1(IMPC)Hmgu>/Zdhhc20<em1(IMPC)Hmgu>
- Zfp174: Zfp174<em1(IMPC)J>/Zfp174<em1(IMPC)J>

Phenotype: abnormal tail morphology
any structural anomaly of the flexible elongated appendage located at the caudal end of the torso in many species; it is usually continuous with the vertebral column
Identifier: MP:0002111
Synonyms: abnormal tail structure; tail structure abnormalities
Parent terms: is a limbs/digits/tail phenotype
Child terms with annotated genes: kinked tail (225); thick tail (17); thin tail (5); vestigial tail (10); abnormal caudal vertebrae morphology (107); curly tail (84); absent tail (17); abnormal tail pigmentation (72); abnormal tail development (49); hairless tail (3); abnormal tail length (158); bifurcated tail (2); abnormal tail position or orientation (12); abnormal tail tip morphology (30); tail necrosis (5); wavy tail (8)
